Organism: Homo sapiens
Source: miEAA, miRTarBase mature

microRNAs (13):
hsa-miR-133a-3p, hsa-miR-133b, hsa-miR-15a-5p, hsa-miR-15b-5p, hsa-miR-16-5p, hsa-miR-195-5p, hsa-miR-3159, hsa-miR-335-5p, hsa-miR-424-5p, hsa-miR-497-5p, hsa-miR-5002-5p, hsa-miR-6838-5p, hsa-miR-922

microRNA set: ZFP28
